Disease: hereditary sensory and autonomic neuropathy with spastic paraplegia
Species: Homo sapiens
Database: GenCC gene-disease validity submissions
Identifier: MONDO:0009748

Genes (1):
- CCT5 (chaperonin containing TCP1 subunit 5): limited (autosomal recessive, Ambry Genetics); limited (unknown, Labcorp Genetics (formerly Invitae)) PMID:16399879 PMID:25124038; supportive (autosomal recessive, Orphanet) PMID:16399879
